GO term: endodermal cell fate commitment
Species: Bos taurus
Database: Gene Ontology annotations
Description: The cell differentiation process that results in commitment of a cell to become part of the endoderm.
Identifier: GO:0001711
Synonyms: endoderm cell fate commitment
Parent terms: is a cell fate commitment involved in formation of primary germ layer; part of endodermal cell differentiation
Child terms with annotated genes: endodermal cell fate specification (2)
Aspect: biological process
Evidence codes: IEA electronic annotation; ISS sequence or structural similarity

Genes annotated directly (3):
- CTR9 (CTR9 homolog, Paf1/RNA polymerase II complex component): involved in, IEA
- LEO1 (LEO1 homolog, Paf1/RNA polymerase II complex component): involved in, IEA
- PAF1 (PAF1 homolog, Paf1/RNA polymerase II complex component): involved in, ISS; IEA

Further genes annotated to more specific terms (2):
SOX17 EOMES
